leukotriene receptor binding (GO:0031774)
Mus musculus, miEAA, GO Annotations indirect mature

microRNAs (1):
- mmu-miR-127-3p
